Disease: spermatogenic failure 38
Species: Danio rerio
Database: Alliance of Genome Resources disease annotations
Description: A spermatogenic failure characterized by multiple morphologic abnormalities of the flagella resulting in infertility and asthenoteratozoospermia that has material basis in homozygous or compound heterozygous mutation in the ARMC2 gene on chromosome 6q21.
Identifier: DOID:0111919
Synonyms: ARMC2-RELATED DISORDER; SPGF38
Parent terms: is a autosomal recessive disease; is a spermatogenic failure
Evidence codes: IEA electronic annotation

Associated genes (1):
- armc2 (armadillo repeat containing 2): implicated via orthology, IEA based on ARMC2 (Hsa), Armc2 (Mmu)
